Organism: Danio rerio
Source: Gene Ontology annotations
Aspect: molecular function
Evidence codes: TAS traceable author statement

Genes annotated directly (1):
- timm23a (translocase of inner mitochondrial membrane 23 homolog a (yeast)): enables, TAS PMID:12191765

GO term: protein-transporting ATPase activity
Primary active carrier-mediated transport of a protein across a membrane, driven by the hydrolysis of the diphosphate bond of inorganic pyrophosphate, ATP, or another nucleoside triphosphate. The transport protein may or may not be transiently phosphorylated, but the substrate is not phosphorylated.
Identifier: GO:0015450
Synonyms: protein translocase activity
Parent terms: is a transmembrane protein transporter activity; is a ATPase-coupled transmembrane transporter activity
